Relations of Homo sapiens USP17L7 in curated interaction databases, through Pathway Commons

USP17L7 interacts with RNF123 (BioGRID) [PMID 29676528]; USP11 (BioGRID) [PMID 33567341]; USP17L2 (IntAct/BioGRID) [PMID 19615732]; USP17L24 (IntAct) [PMID 19615732]; USP17L25 (IntAct) [PMID 19615732]; USP17L26 (IntAct) [PMID 19615732]; USP17L27 (IntAct) [PMID 19615732]; USP17L28 (IntAct) [PMID 19615732]; USP17L29 (IntAct) [PMID 19615732]; USP17L30 (IntAct) [PMID 19615732]; USP17L9P (BioGRID) [PMID 19615732]; USP26 (IntAct/BioGRID) [PMID 19615732].